Disease: Female Pseudohermaphroditism
Species: Homo sapiens
Database: DisGeNET, all sources
UMLS: C0238394
Class: Congenital Abnormality

Score 0.3 or more (1):
NR3C1

Score 0.1 to 0.3 (8):
- CYP19A1 (cytochrome P450 family 19 subfamily A member 1)
- AR (androgen receptor)
- INSR (insulin receptor)
- CD96 (CD96 molecule)
- SPECC1L (sperm antigen with calponin homology and coiled-coil domains 1 like)
- GRIP1 (glutamate receptor interacting protein 1)
- FRAS1 (Fraser extracellular matrix complex subunit 1)
- FREM2 (FRAS1 related extracellular matrix 2)

Score below 0.1, mostly text-mined (1):
- CYP2B6 (cytochrome P450 family 2 subfamily B member 6)
